Organism: Homo sapiens
Source: DisGeNET, all sources
Class: Neoplastic Process

Score 0.1 to 0.3 (3):
MAP2, ACVRL1, ENG

Score below 0.1, mostly text-mined (73):
RASA1, SLPI, SMAD4, TNF, VEGFA, APOE, KRAS, ANGPT2, BRAF, EPHB4, IL1B, IL6, MMP3, PTEN, PART1, ANGPTL4, AGT, ALCAM, ALX3, ANPEP, ANXA5, BDNF, VPS51, CDKN2A, CRYAB,
ELN, EPHB2, ETS1, F3, FOXC2, FLT1, MTOR, GJA5, HRAS, ICAM1, IFNG, MDM4, MGP, MMP2, MMP9, ABCC1, MSH3, MYB, NOS1, NOS2, NOS3, NOTCH1, NOTCH3, NOTCH4, PDGFRB,
PLOD2, PLXNA2, MAPK1, MAP2K1, S100B, SPP1, TEK, TGFBR1, VCAM1, PAGE1, SYNGAP1, PAGE4, NOS1AP, MVP, SMUG1, TMEM100, SOX17, PDGFD, COL18A1, ESAM, MIR137, MIR195, MIR210

Disease: Arteriovenous hemangioma
UMLS: C0334533
